Organism: Danio rerio
Source: Gene Ontology annotations
Aspect: biological process
Evidence codes: IBA biological aspect of ancestor; IEA electronic annotation; ISS sequence or structural similarity

Genes annotated directly (1):
- cftr (CF transmembrane conductance regulator): involved in, ISS; IBA

Genes annotated directly: involved in, IEA (10):
slc26a10, slc39a10, slc39a14, slc39a5, slc39a6, slc39a8, slc4a10a, slc4a10b, slc4a4a, slc4a8

Genes annotated directly: involved in, IBA (4):
- slc4a2a (solute carrier family 4 member 2a)
- slc4a3 (solute carrier family 4 member 3)
- slc4a4b (solute carrier family 4 member 4b)
- slc4a7 (solute carrier family 4 member 7)

GO term: bicarbonate transport
The directed movement of bicarbonate into, out of or within a cell, or between cells, by means of some agent such as a transporter or pore.
Identifier: GO:0015701
Synonyms: hydrogencarbonate transport
Parent terms: is a transport
